GO term: host-mediated activation of viral genome replication
Species: Macaca mulatta
Database: Gene Ontology annotations
Description: A process in which a host organism initiates, promotes, or enhances the normal execution of viral genome replication.
Identifier: GO:0044829
Synonyms: positive regulation by host of viral genome replication
Parent terms: is a host-mediated activation of viral process; is a host-mediated perturbation of viral genome replication
Aspect: biological process
Evidence codes: IEA electronic annotation

Genes annotated directly: involved in, IEA (8):
- NUCKS1 (nuclear casein kinase and cyclin dependent kinase substrate 1)
- PIK3C3 (phosphatidylinositol 3-kinase catalytic subunit type 3)
- PPIB (peptidylprolyl isomerase B)
- TBC1D20 (TBC1 domain family member 20)
- VAPA (VAMP associated protein A)
- VAPB (VAMP associated protein B and C)
- YTHDC2 (YTH N6-methyladenosine RNA binding protein C2)
- ZFYVE1 (zinc finger FYVE-type containing 1)
